GO term: cGMP-dependent protein kinase activity
Species: Drosophila melanogaster
Database: Gene Ontology annotations
Description: cGMP dependent catalysis of the reaction: ATP + a protein = ADP + a phosphoprotein.
Identifier: GO:0004692
Parent terms: is a cyclic nucleotide-dependent protein kinase activity
Aspect: molecular function
Evidence codes: IDA direct assay; IEA electronic annotation; IMP mutant phenotype; ISS sequence or structural similarity

Genes annotated directly (3):
- Pkg21D (Protein kinase, cGMP-dependent at 21D): enables, IDA PMID:15218025; IDA PMID:8798533; IEA
- for (foraging): enables, IDA PMID:15218025; IMP (part of receptor guanylyl cyclase signaling pathway; part of positive regulation of Toll signaling pathway) PMID:34988396; IDA PMID:9242616; IEA
- CG4839 (uncharacterized protein): enables, IEA; ISS
